Organism: Homo sapiens
Source: DisGeNET, all sources
Class: Finding

Score 0.1 to 0.3 (6):
COL12A1, MECP2, POLG, SLC18A2, TK2, ATP13A2

Disease: Stooped posture
UMLS: C4476759
